Organism: Canis lupus familiaris
Source: Gene Ontology annotations
Aspect: molecular function
Evidence codes: IBA biological aspect of ancestor; IEA electronic annotation

Genes annotated directly (4):
- DUS3L: enables, IEA; IBA
- DUS2: enables, IEA; IBA
- DUS4L: enables, IEA; IBA
- DUS1L: enables, IEA

GO term: tRNA dihydrouridine synthase activity
Catalysis of the reaction: a 5,6-dihydrouridine in tRNA + NAD(P)+ = a uridine in tRNA + H+ + NAD(P)H.
Identifier: GO:0017150
Parent terms: is a RNA dihydrouridine synthase activity; is a catalytic activity, acting on a tRNA
Child terms with annotated genes: tRNA-dihydrouridine20 synthase activity (1); tRNA-dihydrouridine47 synthase activity (1); tRNA-dihydrouridine20a synthase activity (1)
